Organism: Xenopus tropicalis
Source: Gene Ontology annotations
Aspect: biological process
Evidence codes: IBA biological aspect of ancestor; ISS sequence or structural similarity

Genes annotated directly (1):
- aldh1l1 (aldehyde dehydrogenase 1 family member L1): acts upstream of or within, ISS | involved in, IBA

Genes annotated directly: involved in, IBA (4):
aldh1l2 LOC100490887 gfod3 nnt

Further genes annotated to more specific terms (10):
- tkt (transketolase)
- taldo1 (transaldolase 1)
- pgls (6-phosphogluconolactonase)
- rpe (ribulose-5-phosphate-3-epimerase)
- pgd (phosphogluconate dehydrogenase)
- rpia (ribose 5-phosphate isomerase A)
- g6pd (glucose-6-phosphate dehydrogenase)
- LOC105947067 (transaldolase)
- h6pd (hexose-6-phosphate dehydrogenase (glucose 1-dehydrogenase))
- shpk (sedoheptulokinase)

GO term: NADPH regeneration
A metabolic process that replenishes the cellular or compartmental pool of NADPH by transfer of reducing equivalents from a donor substrate to NADP+, independent of the route or compartment involved.
Identifier: GO:0006740
Synonyms: NADP (reduced) regeneration; NADPH replenishment; reduced NADP regeneration; reduced nicotinamide adenine dinucleotide phosphate regeneration
Parent terms: is a generation of precursor metabolites and energy; is a NADP+ metabolic process
Child terms with annotated genes: pentose-phosphate shunt (10); pentose-phosphate shunt, oxidative branch (3)
